Organism: Mus musculus
Source: Enrichr library MGI Mammalian Phenotype 2017
Set type: genes associated with a phenotype

Genes (61):
- Clec4n (C-type lectin domain family 4, member n)
- B3gnt2 (UDP-GlcNAc:betaGal beta-1,3-N-acetylglucosaminyltransferase 2)
- Hspb1 (heat shock protein family B (small) member 1)
- Apoe (apolipoprotein E)
- Il12rb2 (interleukin 12 receptor, beta 2)
- Dusp1 (dual specificity phosphatase 1)
- Mbtps1 (membrane-bound transcription factor peptidase, site 1)
- Cblb (Cbl proto-oncogene b)
- Rabgef1 (RAB guanine nucleotide exchange factor (GEF) 1)
- Ncoa3 (nuclear receptor coactivator 3)
- Sigirr (single immunoglobulin and toll-interleukin 1 receptor (TIR) domain)
- Map4k1 (mitogen-activated protein kinase kinase kinase kinase 1)
- Tyrobp (TYRO protein tyrosine kinase binding protein)
- Trafd1 (TRAF type zinc finger domain containing 1)
- Ido1 (indoleamine 2,3-dioxygenase 1)
- Mog (myelin oligodendrocyte glycoprotein)
- Hspa1b (heat shock protein family A (Hsp70) member 1B)
- Ikbkg (inhibitor of kappaB kinase gamma)
- Grn (granulin)
- Mir146 (microRNA 146)
- Lepr (leptin receptor)
- Ash1l (ASH1 like histone lysine methyltransferase)
- Fos (Fos proto-oncogene, AP-1 transcription factor subunit)
- Lep (leptin)
- Pglyrp2 (peptidoglycan recognition protein 2)
- Gnptab (N-acetylglucosamine-1-phosphate transferase, alpha and beta subunits)
- Prkcd (protein kinase C, delta)
- Ppargc1a (peroxisome proliferative activated receptor, gamma, coactivator 1 alpha)
- Tnfaip8 (tumor necrosis factor, alpha-induced protein 8)
- Aire (autoimmune regulator)
- Mmp28 (matrix metallopeptidase 28 (epilysin))
- Pglyrp1 (peptidoglycan recognition protein 1)
- Pomc (pro-opiomelanocortin-alpha)
- Tbk1 (TANK-binding kinase 1)
- Tlr8 (toll-like receptor 8)
- Clec4d (C-type lectin domain family 4, member d)
- Dusp4 (dual specificity phosphatase 4)
- Tank (TRAF family member-associated Nf-kappa B activator)
- Tnip1 (TNFAIP3 interacting protein 1)
- Pglyrp3 (peptidoglycan recognition protein 3)
- Acp1 (acid phosphatase 1, soluble)
- Usp18 (ubiquitin specific peptidase 18)
- Bag4 (BCL2-associated athanogene 4)
- Pbk (PDZ binding kinase)
- Sod1 (superoxide dismutase 1, soluble)
- Il17ra (interleukin 17 receptor A)
- Arrb2 (arrestin, beta 2)
- Ifngr1 (interferon gamma receptor 1)
- Cd44 (CD44 antigen)
- Il17b (interleukin 17B)
- Trpv1 (transient receptor potential cation channel, subfamily V, member 1)
- Adora2b (adenosine A2b receptor)
- Lgals3 (lectin, galactose binding, soluble 3)
- Ing4 (inhibitor of growth family, member 4)
- Nckap1l (NCK associated protein 1 like)
- Il6st (interleukin 6 signal transducer)
- Dmd (dystrophin, muscular dystrophy)
- Tnfrsf1a (tumor necrosis factor receptor superfamily, member 1a)
- Stk38 (serine/threonine kinase 38)
- Usp25 (ubiquitin specific peptidase 25)
- Pik3cg (phosphatidylinositol-4,5-bisphosphate 3-kinase catalytic subunit gamma)

Set: MP:0008705 increased interleukin-6 secretion
